Organism: Homo sapiens
Source: Enrichr library Elsevier Pathway Collection
Set type: genes taking part in a curated pathway
Resource: http://www.transgene.ru/disease-pathways/

Genes (17):
GNAQ, HCRT, HCRTR1, HCRTR2, ITPR1, KCNJ3, PLA2G4A, PLCB1, TRPC1, TRPC3, TRPM1, TRPM4, TRPM6, TRPM7, TRPV1, TRPV4, TRPV5

Gene set: Hypocretin (Orexin) in Arousal Regulation
